Relations of Homo sapiens ADCY4 in curated interaction databases, through Pathway Commons

ADCY4 interacts with BIRC3 (BioGRID) [PMID 30948266]; C1orf50 (IntAct/BioGRID) [PMID 32296183]; ESRRG (IntAct/BioGRID) [PMID 32296183]; PPARG (IntAct/BioGRID) [PMID 32296183]; TRIM54 (IntAct/BioGRID) [PMID 25416956]; TTC23 (IntAct/BioGRID) [PMID 32296183].